Organism: Homo sapiens
Source: Enrichr library BioPlex 2017
Set type: proteins that physically interact with the named protein or belong to its complex
Resource: http://bioplex.hms.harvard.edu/

Genes (24):
E4F1, HNRNPA1, PRR11, TRA2A, FGF8, ZC3HAV1, H1-6, DGCR8, H1-1, LUC7L2, H1-4, PPAN, NOP53, NXF2, ILF2, ZC3H3, DCAF12, APOBEC3D, RRS1, FBXW11, ELAVL2, RPL6, ZFC3H1, GSPT2

Set: MOV10
